Organism: Homo sapiens
Source: Harmonizome dataset ENCODE Transcription Factor Binding Site Profiles (part 3 of 4)
Set type: transcription factor binding site profile
Association: gene-transcription factor binding site profile associations by binding of transcription factor near transcription start site of gene in cell line
Measurement: transcription factor DNA-binding by ChIP-seq

Genes, continued:
MLX, MLXIPL, MLYCD, MMAA, MMAB, MMACHC, MMP15, MMP16, MMP24, MMP25, MMS19, MMS22L, MMUT, MNAT1, MND1, MNMIP1, MNT, MOAP1, MOB1A, MOB1B, MOB2, MOB3A, MOB3B, MOB4, MOCS3,
MOGS, MOK, MON1A, MON1B, MON2, MORC2, MORC3, MORF4L1, MORN1, MORN2, MORN3, MORN4, MORN5, MOSMO, MOSPD1, MOSPD2, MOV10, MPC1, MPC2, MPHOSPH10, MPI, MPLKIP, MPND, MPP2, MPPE1,
MPPED2, MPRIP, MPST, MPV17, MPV17L2, MRC2, MRE11, MRFAP1L1, MRM1, MRM2, MRM3, MRNIP, MROH8, MRPL1, MRPL10, MRPL11, MRPL12, MRPL14, MRPL15, MRPL16, MRPL17, MRPL18, MRPL2, MRPL20, MRPL21,
MRPL22, MRPL23, MRPL24, MRPL27, MRPL3, MRPL30, MRPL32, MRPL33, MRPL34, MRPL36, MRPL37, MRPL38, MRPL39, MRPL4, MRPL40, MRPL41, MRPL42, MRPL43, MRPL44, MRPL46, MRPL47, MRPL48, MRPL49, MRPL51, MRPL52,
MRPL53, MRPL54, MRPL57, MRPL58, MRPL9, MRPS10, MRPS11, MRPS14, MRPS15, MRPS16, MRPS17, MRPS18A, MRPS18C, MRPS2, MRPS21, MRPS23, MRPS24, MRPS26, MRPS27, MRPS28, MRPS30, MRPS31, MRPS33, MRPS34, MRPS35,
MRPS6, MRPS7, MRPS9, MRRF, MRS2, MRTO4, MSANTD2, MSC, MSH2, MSH3, MSH4, MSH6, MSL1, MSL2, MSL3, MSMO1, MSRB1, MSRB2, MSRB3, MST1, MST1P2, MSTO2P, MSX1, MTA2, MTAP,
MTCH1, MTCH2, MTCL3, MTDH, MTERF1, MTERF3, MTERF4, MTF1, MTF2, MTFMT, MTFP1, MTFR1, MTFR1L, MTFR2, MTG2, MTHFD1, MTHFD1L, MTHFD2, MTHFD2L, MTHFR, MTIF2, MTIF3, MTMR1, MTMR12, MTMR14,
MTMR2, MTMR3, MTMR4, MTMR6, MTMR9, MTMR9LP, MTNAP1, MTO1, MTR, MTRES1, MTREX, MTRF1, MTRF1L, MTRFR, MTRR, MTTP, MTURN, MTUS1, MTX1, MTX2, MTX3, MUC1, MUL1, MUS81, MUTYH,
MVB12A, MVK, MX1, MXD1, MXD3, MXD4, MXI1, MYADM, MYB, MYBBP1A, MYBL1, MYBL2, MYC, MYCBP, MYCBP2, MYCL, MYCN, MYCNOS, MYD88, MYDGF, MYEF2, MYG1, MYH10, MYH14, MYH7B,
MYH9, MYL12A, MYL12B, MYL6, MYL6B, MYLIP, MYLK-AS1, MYNN, MYO10, MYO18A, MYO19, MYO1B, MYO1C, MYO1D, MYO1E, MYO5A, MYO5B, MYO9A, MYO9B, MYORG, MYRIP, MZF1, MZT1, MZT2A, MZT2B,
N4BP2, N4BP2L1, N4BP2L2, N4BP3, NAA10, NAA15, NAA20, NAA25, NAA35, NAA38, NAA40, NAA50, NAAA, NAB1, NAB2, NABP1, NABP2, NACA, NACC1, NADK, NADSYN1, NAF1, NAGA, NAGK, NAGLU,
NAGPA, NAGS, NAIF1, NALF1, NALF2, NAP1L1, NAP1L3, NAP1L4, NAP1L5, NAPA, NAPB, NAPEPLD, NAPRT, NARF, NARS1, NARS2, NASP, NAT10, NAT14, NAT9, NAV1, NAXD, NAXE, NBAS, NBEA,
NBEAL1, NBEAL2, NBPF1, NBR1, NBR2, NCALD, NCAM1, NCAPD2, NCAPD3, NCAPG, NCAPG2, NCAPH, NCAPH2, NCBP1, NCBP2, NCBP3, NCDN, NCK1, NCK2, NCKAP5L, NCKIPSD, NCLN, NCOA2, NCOA3, NCOA4,
NCOA5, NCOR1, NCSTN, NDC1, NDC80, NDE1, NDEL1, NDFIP1, NDNF, NDOR1, NDRG1, NDST2, NDUFA1, NDUFA10, NDUFA11, NDUFA13, NDUFA2, NDUFA5, NDUFA6, NDUFA7, NDUFA8, NDUFA9, NDUFAB1, NDUFAF1, NDUFAF3,
NDUFAF4, NDUFAF5, NDUFAF6, NDUFAF7, NDUFAF8, NDUFB1, NDUFB10, NDUFB2, NDUFB3, NDUFB5, NDUFB6, NDUFB7, NDUFB8, NDUFB9, NDUFC1, NDUFC2, NDUFC2-KCTD14, NDUFS1, NDUFS3, NDUFS5, NDUFS6, NDUFS7, NDUFS8, NDUFV1, NDUFV3,
NEAT1, NECAP1, NECAP2, NECTIN1, NECTIN2, NECTIN3, NECTIN3-AS1, NEDD4, NEDD4L, NEDD8, NEDD8-MDP1, NEFH, NEFL, NEFM, NEGR1, NEIL1, NEK1, NEK10, NEK11, NEK2, NEK4, NEK5, NEK7, NEK8, NEK9,
NELFA, NELFB, NEMP1, NEMP2, NENF, NEO1, NES, NET1, NEU1, NEURL1B, NEURL2, NEURL4, NEUROD4, NEXN, NF1, NF2, NFAT5, NFATC2, NFATC2IP, NFATC3, NFATC4, NFE2L1, NFE2L2, NFIA, NFKB1,
NFKB2, NFKBIB, NFKBID, NFKBIE, NFKBIL1, NFRKB, NFS1, NFU1, NFX1, NFXL1, NFYA, NFYB, NFYC, NGRN, NHEJ1, NHERF1, NHLRC2, NHLRC3, NHS, NHSL1-AS1, NIBAN1, NIBAN2, NICN1, NICOL1, NID1,
NIF3L1, NIFK, NIM1K, NIN, NINJ1, NIP7, NIPA2, NIPAL1, NIPAL3, NIPBL, NIPSNAP3A, NIPSNAP3B, NISCH, NIT1, NKAIN1, NKAIN2, NKAIN3, NKAP, NKAPD1, NKAPP1, NKIRAS1, NKIRAS2, NKTR, NKX1-2, NKX3-1,
NKX3-2, NKX6-1, NKX6-3, NLE1, NLGN1, NLN, NLRP14, NMBR, NME1, NME1-NME2, NME2, NME3, NME5, NME7, NME9, NMNAT1, NMNAT2, NMRAL1, NMRK1, NMRK2, NMS, NMT1, NMT2, NNT, NOA1,
NOAZFP, NOB1, NOC2L, NOC3L, NOC4L, NOCT, NOD1, NODAL, NOL10, NOL11, NOL12, NOL3, NOL4, NOL4L, NOL6, NOL7, NOL8, NOL9, NOLC1, NOM1, NONO, NOP10, NOP14, NOP14-AS1, NOP16,
NOP2, NOP53, NOP56, NOP58, NOP9, NOPCHAP1, NOS1AP, NOSIP, NOTCH1, NOTCH2, NOTCH2NLA, NOTCH3, NOVA1, NOXA1, NPAS4, NPAT, NPC1, NPC2, NPDC1, NPEPPS, NPHP1, NPHP4, NPLOC4, NPM1, NPM3,
NPPB, NPR1, NPRL2, NR1D1, NR1D2, NR1H2, NR1H3, NR2C1, NR2C2, NR2F1, NR2F6, NR3C2, NR4A2, NR4A3, NR6A1, NRARP, NRAS, NRBF2, NRBP1, NRCAM, NRDC, NRG2, NRM, NRP1, NRP2,
NRSN1, NRSN2, NRXN1, NSA2, NSD1, NSD3, NSFL1C, NSG2, NSL1, NSMCE2, NSMCE4A, NSUN2, NSUN3, NSUN4, NSUN6, NSUN7, NT5C, NT5C2, NT5C3A, NT5DC2, NT5DC3, NTAN1, NTAQ1, NTHL1, NTMT1,
NTNG1, NTSR1, NTSR2, NUAK2, NUBP1, NUBP2, NUBPL, NUCB1, NUCKS1, NUCLEOLIN, NUDCD1, NUDCD2, NUDCD3, NUDT1, NUDT15, NUDT16, NUDT16L1, NUDT16L2P, NUDT18, NUDT2, NUDT21, NUDT22, NUDT3, NUDT4, NUDT4B,
NUDT5, NUDT6, NUDT7, NUDT8, NUF2, NUFIP1, NUFIP2, NUMA1, NUMB, NUMBL, NUP107, NUP133, NUP153, NUP155, NUP160, NUP188, NUP205, NUP214, NUP35, NUP37, NUP42, NUP50, NUP54, NUP62, NUP85,
NUP88, NUP93, NUP98, NUSAP1, NUTF2, NVL, NXF1, NXN, NXNL2, NXPE3, NXPH1, NXPH3, NXT1, NYAP1, NYNRIN, OARD1, OAT, OAZ1, OAZ2, OAZ3, OBI1, OCEL1, OCIAD1, OCLN, ODAD3,
ODAD4, ODF2, ODF2L, ODR4, OFD1, OGA, OGDH, OGDHL, OGFOD1, OGFOD2, OGFOD3, OGG1, OGT, OIP5, OIP5-AS1, OLA1, OLFM3, OMA1, ONECUT2, OPA1, OPA3, OPN3, OPRM1, OPTN, ORAI1,
ORAI2, ORAI3, ORC1, ORC2, ORC3, ORC4, ORC6, ORMDL1, ORMDL3, OS9, OSBP, OSBPL10, OSBPL11, OSBPL1A, OSBPL2, OSBPL3, OSBPL7, OSBPL8, OSBPL9, OSCP1, OSER1, OSGEP, OSGIN2, OST4, OSTC,
OSTF1, OSTM1, OTUB1, OTUD5, OTUD6B, OTUD7B, OTULIN, OTULINL, OTX2, OVCA2, OXA1L, OXLD1, OXNAD1, P2RX4, P2RX5, P2RX5-TAX1BP3, P2RX6, P2RX6P, P2RX7, P2RY6, P3H1, P3H3, P3H4, P4HA1, P4HB,
P4HTM, PA2G4, PAAF1, PABIR1, PABIR3, PABPC1, PABPC1L, PABPC4, PACC1, PACRG, PACRGL, PACS1, PACS2, PACSIN3, PAF1, PAFAH1B2, PAFAH1B3, PAFAH2, PAGR1, PAICS, PAIP1, PAIP2, PAIP2B, PAK1, PAK1IP1,
PAK4, PAK5, PALB2, PALM2AKAP2, PALS2, PAM16, PAN3, PAN3-AS1, PANK1, PANK2, PANK3, PANK4, PANX1, PAPLN, PAPOLA, PAPOLG, PAPSS1, PAQR4, PAQR8, PAQR9, PARD6A, PARD6B, PARD6G, PARK7, PARL,
PARN, PARP1, PARP14, PARP16, PARP2, PARP3, PARP6, PARP8, PARP9, PARPBP, PARVA, PASK, PATL1, PATZ1, PAWR, PAX2, PAX7, PAXBP1, PAXBP1-AS1, PAXX, PBK, PBLD, PBRM1, PBX1, PBX3,
PBXIP1, PC, PCBP1, PCBP1-AS1, PCBP2, PCBP4, PCCA, PCDH1, PCDH17, PCDH18, PCDH7, PCDH8, PCDH9, PCDHAC1, PCDHAC2, PCDHB1, PCDHGB6, PCDHGC4, PCED1A, PCF11, PCGF1, PCGF2, PCID2, PCIF1, PCK2,
PCLAF, PCLO, PCM1, PCMT1, PCMTD1, PCNA, PCNA-AS1, PCNP, PCNT, PCNX1, PCNX3, PCNX4, PCOLCE, PCOTH, PCP4L1, PCSK1, PCSK2, PCSK4, PCSK5, PCSK7, PCTP, PCYOX1, PCYT1A, PCYT2, PDAP1,
PDCD10, PDCD11, PDCD2, PDCD2L, PDCD4, PDCD5, PDCD6, PDCD6IP, PDCL, PDCL3, PDE12, PDE1C, PDE2A, PDE3A, PDE4A, PDE4DIP, PDE5A, PDE6D, PDE7A, PDE8A, PDF, PDGFA, PDGFC, PDGFD, PDHB,
PDIA4, PDIA5, PDIK1L, PDK1, PDK2, PDLIM1, PDLIM5, PDP1, PDP2, PDPK1, PDPN, PDS5A, PDS5B, PDSS1, PDSS2, PDXDC1, PDXDC2P-NPIPB14P, PDXP, PDZD11, PDZD4, PDZD7, PDZD8, PEA15, PEAK3, PEBP1,
PEF1, PELI1, PELI3, PELO, PELP1, PEMT, PENK, PEPD, PER1, PER2, PERP, PES1, PET100, PET117, PEX1, PEX10, PEX11A, PEX11B, PEX12, PEX13, PEX14, PEX16, PEX2, PEX26, PEX3,
PEX39, PEX5, PEX5L, PEX6, PFAS, PFDN2, PFDN5, PFKFB2, PFKL, PFKM, PFKP, PFN1, PFN2, PGAM5, PGAP1, PGAP2, PGAP3, PGAP6, PGBD1, PGBD2, PGBD4, PGD, PGGT1B, PGLS, PGM1,
PGM2, PGM2L1, PGM3, PGP, PGPEP1, PGRMC1, PGRMC2, PGS1, PHAF1, PHB1, PHB2, PHC1, PHC3, PHF1, PHF10, PHF12, PHF13, PHF14, PHF20L1, PHF21A, PHF21B, PHF23, PHF5A, PHF7, PHGDH,
PHIP, PHKB, PHKG2, PHLDA1, PHLDA2, PHLDA3, PHLDB3, PHLPP1, PHOSPHO2, PHOSPHO2-KLHL23, PHPT1, PHRF1, PHTF1, PHTF2, PHYH, PHYHIPL, PI4K2A, PI4K2B, PI4KA, PI4KB, PIAS1, PIAS3, PIAS4, PIBF1, PICALM,
PICK1, PIDD1, PIERCE1, PIF1, PIGA, PIGB, PIGF, PIGG, PIGH, PIGK, PIGL, PIGM, PIGN, PIGO, PIGQ, PIGS, PIGT, PIGU, PIGV, PIGW, PIGY, PIH1D1, PIH1D2, PIK3C3, PIK3CA,
PIK3IP1, PIK3R1, PIK3R2, PIK3R3, PIKFYVE, PIM1, PIM2, PIMREG, PIN1, PINK1, PINX1, PIP4K2A, PIP4K2B, PIP4K2C, PIP4P1, PIP4P2, PIP5K1A, PISD, PITPNA, PITPNB, PITPNC1, PITPNM1, PITRM1, PITX3, PJA2,
PJVK, PKD2, PKDCC, PKIB, PKIG, PKM, PKMYT1, PKN2, PKN3, PKNOX1, PKNOX2, PKP2, PKP4, PLA2G12A, PLA2G15, PLA2G4A, PLAA, PLAAT3, PLAAT5, PLAG1, PLAGL2, PLAU, PLBD2, PLCB3, PLCB4,
PLCG1, PLCL1, PLCXD1, PLD3, PLEC, PLEKHA5, PLEKHA7, PLEKHA8, PLEKHB1, PLEKHB2, PLEKHF1, PLEKHF2, PLEKHG2, PLEKHG3, PLEKHG5, PLEKHG6, PLEKHH3, PLEKHJ1, PLEKHM3, PLEKHO2, PLGRKT, PLIN2, PLIN3, PLIN5, PLK1,
PLK2, PLK3, PLK4, PLOD2, PLOD3, PLPBP, PLPP1, PLPP3, PLPP5, PLPP6, PLPPR1, PLPPR2, PLRG1, PLS3, PLSCR3, PLTP, PLXDC2, PLXNA2, PLXNB1, PMAIP1, PMEL, PMF1, PMF1-BGLAP, PML, PMM2,
PMPCA, PMS1, PMS2, PMS2P3, PMS2P4, PMS2P5, PMVK, PNISR, PNKD, PNKP, PNMA1, PNMA2, PNMT, PNO1, PNP, PNPLA5, PNPLA6, PNPLA7, PNPT1, POC1A, POC1B, POC1B-GALNT4, POC5, PODXL, POFUT1,
POFUT2, POFUT3, POFUT4, POGK, POGLUT1, POGLUT2, POGZ, POLA1, POLA2, POLB, POLD1, POLD2, POLD3, POLD4, POLDIP2, POLDIP3, POLE, POLE3, POLG, POLG2, POLH, POLI, POLK, POLL, POLM,
POLQ, POLR1A, POLR1B, POLR1C, POLR1D, POLR1E, POLR1F, POLR1G, POLR1H, POLR2A, POLR2B, POLR2C, POLR2E, POLR2F, POLR2G, POLR2H, POLR2I, POLR2J3, POLR2J4, POLR2K, POLR2L, POLR2M, POLR3A, POLR3B, POLR3C,
POLR3D, POLR3E, POLR3F, POLR3G, POLR3GL, POLR3K, POLRMT, POM121C, POM121L2, POMT1, POMT2, POP1, POP4, POP5, POP7, POR, PORCN, POU2F1, POU2F2, POU3F1, POU3F2, POU3F3, POU4F1, POU4F2, POU4F3,
PPA1, PPAN, PPAN-P2RY11, PPARD, PPARGC1B, PPAT, PPCDC, PPCS, PPDPF, PPFIA1, PPFIA3, PPFIBP1, PPHLN1, PPIA, PPIB, PPIC, PPID, PPIE, PPIG, PPIH, PPIL1, PPIL2, PPIL3, PPIL4, PPIL6,
PPL, PPM1B, PPM1D, PPM1E, PPM1F, PPM1G, PPM1H, PPM1J, PPM1K, PPM1L, PPM1M, PPM1N, PPOX, PPP1CA, PPP1CC, PPP1R12A, PPP1R12B, PPP1R12C, PPP1R13B, PPP1R13L, PPP1R14B, PPP1R15A, PPP1R15B, PPP1R1B, PPP1R2,
PPP1R21, PPP1R27, PPP1R35, PPP1R37, PPP1R3E, PPP1R42, PPP1R7, PPP1R9B, PPP2CA, PPP2R1A, PPP2R1B, PPP2R3B, PPP2R3C, PPP2R5A, PPP2R5B, PPP2R5C, PPP2R5D, PPP2R5E, PPP3CA, PPP3CA-DT, PPP3CB, PPP3CC, PPP3R1, PPP4C, PPP4R1,
PPP4R1L, PPP4R3A, PPP4R3B, PPP5C, PPP6C, PPP6R1, PPP6R2, PPP6R3, PPRC1, PPT1, PQBP1, PRADC1, PRAF2, PRC1, PRCC, PRCP, PRDM14, PRDM4, PRDM6, PRDM8, PRDX1, PRDX2, PRDX3, PRDX5, PRDX6,
PREB, PRELID3A, PREPL, PREX2, PRG3, PRICKLE4, PRIM1, PRIM2, PRIMPOL, PRKAA1, PRKAB1, PRKAB2, PRKACA, PRKACB, PRKAG1, PRKAG2, PRKAR1A, PRKAR1B, PRKAR2A, PRKAR2B, PRKCA, PRKCB, PRKCD, PRKCE, PRKCG,
PRKCSH, PRKCZ, PRKD1, PRKD2, PRKDC, PRKN, PRKRA, PRKRIP1, PRLHR, PRMT1, PRMT2, PRMT2IP, PRMT3, PRMT7, PRMT8, PRNP, PROCA1, PRODH, PROKR2, PRORP, PROSER1, PROSER3, PROX1, PRP4K, PRPF18,
PRPF19, PRPF3, PRPF31, PRPF38A, PRPF39, PRPF4, PRPF40A, PRPF6, PRPF8, PRPSAP1, PRR11, PRR12, PRR14, PRR14L, PRR19, PRR29, PRR7, PRRC1, PRRC2C, PRRG2, PRRT2, PRRT3, PRRX2, PRSS27, PRSS35,
PRSS8, PRUNE2, PRXL2A, PSAP, PSAT1, PSCA, PSD, PSD2, PSD3, PSENEN, PSKH1, PSMA2, PSMA3, PSMA3-AS1, PSMA5, PSMA6, PSMA7, PSMB1, PSMB10, PSMB2, PSMB3, PSMB4, PSMB5, PSMB7, PSMB8,
PSMC1, PSMC2, PSMC3, PSMC3IP, PSMC4, PSMC5, PSMC6, PSMD1, PSMD10, PSMD11, PSMD12, PSMD13, PSMD14, PSMD2, PSMD3, PSMD4, PSMD5, PSMD6, PSMD7, PSMD8, PSMD9, PSME1, PSME2, PSME3, PSME3IP1,
PSME4, PSMG1, PSMG4, PSPH, PSRC1, PTAR1, PTBP1, PTBP3, PTCD1, PTCD2, PTCD3, PTCH1, PTCH2, PTDSS1, PTDSS2, PTEN, PTGER2, PTGES2, PTGES3, PTGFRN, PTGIS, PTGR1, PTGR2, PTK2, PTK2B,
PTK7, PTMA, PTMS, PTOV1, PTP4A1, PTPA, PTPMT1, PTPN1, PTPN11, PTPN12, PTPN13, PTPN21, PTPN23, PTPN4, PTPN6, PTPN9, PTPRF, PTPRG, PTPRJ, PTPRK, PTPRN, PTPRO, PTPRT, PTPRZ1, PTRH1,
PTRH2, PTRHD1, PTTG1, PTTG1IP, PUF60, PUM1, PUM3, PURB, PURG, PUS1, PUS10, PUS3, PUS7, PUS7L, PUSL1, PVT1, PWP1, PWP2, PWWP2B, PXK, PXMP2, PXT1, PXYLP1, PYCR1, PYCR2,
PYCR3, PYDC1, PYGB, PYGO2, PYM1, PYY, PYY2, QARS, QDPR, QPCTL, QPRT, QRICH1, QRSL1, QSER1, QSOX1, QSOX2, QTRT1, QTRT2, R3HCC1, R3HCC1L, R3HDM4, RAB10, RAB11A, RAB11FIP1, RAB11FIP2,
RAB13, RAB14, RAB17, RAB18, RAB19, RAB1A, RAB1B, RAB22A, RAB23, RAB25, RAB26, RAB27A, RAB28, RAB2A, RAB2B, RAB30, RAB33B, RAB34, RAB35, RAB37, RAB39A, RAB3A, RAB3C, RAB3GAP2, RAB40C,
RAB43, RAB5A, RAB5B, RAB5C, RAB5IF, RAB6A, RAB7A, RAB8B, RAB9B, RABAC1, RABEPK, RABGAP1, RABGAP1L, RABGEF1, RABGGTA, RABGGTB, RABIF, RABL2A, RABL2B, RABL3, RABL6, RAC1, RAC3, RACGAP1, RACK1,
RAD1, RAD17, RAD18, RAD21, RAD21-AS1, RAD23A, RAD23B, RAD50, RAD51, RAD51AP1, RAD51B, RAD51D, RAD51L3-RFFL, RAD52, RAD54B, RAD54L, RAD9A, RAD9B, RADIL, RAET1G, RAET1K, RAF1, RAI14, RALA, RALB,
RALBP1, RALGAPB, RALGDS, RALGPS2, RALY, RAMP2, RANBP1, RANBP10, RANBP17, RANBP6, RANBP9, RANGAP1, RANGRF, RAP1B, RAP1GAP, RAP2A, RAP2B, RAPGEF1, RAPGEF3, RAPGEF6, RAPGEFL1, RAPH1, RARA, RARG, RARRES2,
RARS2, RASA1, RASA2, RASA3, RASA4CP, RASAL2, RASGEF1B, RASL10B, RASL11A, RASL11B, RASSF2, RASSF3, RASSF7, RAVER1, RB1, RB1CC1, RBAK, RBAK-RBAKDN, RBBP4, RBBP5, RBBP6, RBCK1, RBFA, RBIS, RBKS,
RBL1, RBL2, RBM11, RBM12, RBM14, RBM14-RBM4, RBM15, RBM17, RBM18, RBM19, RBM20, RBM22, RBM25, RBM26, RBM26-AS1, RBM27, RBM28, RBM3, RBM33, RBM34, RBM39, RBM4, RBM42, RBM45, RBM47,
RBM48, RBM4B, RBM5, RBM6, RBM7, RBMS1, RBMS2, RBPJ, RBPMS, RBPMS2, RBSN, RBX1, RC3H2, RCAN1, RCAN2, RCAN3, RCAN3AS, RCBTB1, RCC1, RCC1L, RCC2, RCCD1, RCE1, RCHY1, RCL1,
RCN2, RCOR1, RCOR2, RCOR3, RDH10, RDH11, RDH13, RDH14, RDX, REC8, RECK, RECQL, RECQL4, RECQL5, REEP1, REEP3, REEP4, REEP6, REL, RELA, RELCH, RELL2, RELT, REPIN1, REPS1,
RER1, RERE, RESF1, REST, RETREG2, RETREG3, RETSAT, REV3L, REX1BD, REXO1, REXO2, REXO4, RFC1, RFC2, RFC3, RFC5, RFFL, RFK, RFNG, RFT1, RFTN1, RFWD3, RFX1, RFX2, RFX3,
RFX4, RFX5, RFXANK, RFXAP, RGL1, RGL2, RGL3, RGMB, RGP1, RGS17, RGS2, RGS5, RHBDD2, RHBDD3, RHBDF1, RHBDF2, RHBDL3, RHCG, RHEB, RHEBL1, RHNO1, RHOA, RHOB, RHOBTB3, RHOC,
RHOF, RHOG, RHOQ, RHOT1, RHOT2, RIBC2, RIC3, RIC8A, RIC8B, RICTOR, RIDA, RIF1, RIIAD1, RILP, RILPL2, RIMKLB, RIMOC1, RIMS2, RIN1, RING1, RIOK1, RIOK2, RIOK3, RIOX1, RIPK2,
RIPOR2, RIPPLY2, RIT1, RITA1, RLF, RLIG1, RMC1, RMDN1, RMDN3, RMI1, RMND1, RMND5B, RMP64, RMRP, RMST, RNASE4, RNASEH1, RNASEH2A, RNASEH2B, RNASEH2C, RNASEK, RNASEK-C17orf49, RND1, RND2, RNF10,
RNF11, RNF111, RNF113A, RNF114, RNF115, RNF121, RNF123, RNF125, RNF126, RNF13, RNF138, RNF138P1, RNF139, RNF141, RNF144B, RNF145, RNF146, RNF152, RNF166, RNF167, RNF168, RNF170, RNF175, RNF181, RNF187,
RNF19A, RNF19B, RNF213, RNF214, RNF216, RNF216P1, RNF220, RNF24, RNF25, RNF31, RNF34, RNF38, RNF39, RNF4, RNF40, RNF41, RNF44, RNF7, RNF8, RNFT1, RNFT2, RNGTT, RNH1, RNMT, RNPC3,
RNPEP, RNPS1, RNU11, RNU12, RNU4ATAC, RNU6ATAC, RO60, ROBO3, ROCK2, ROGDI, ROM1, ROMO1, ROPN1L, ROR1, RORA, RORB, RP9P, RPA1, RPA2, RPAIN, RPAP1, RPAP2, RPE, RPF1, RPF2,
RPGR, RPGRIP1L, RPH3A, RPIA, RPL10, RPL10A, RPL12, RPL13, RPL14, RPL15, RPL17, RPL17-C18orf32, RPL18, RPL18A, RPL19, RPL21, RPL21P28, RPL22, RPL23, RPL23A, RPL23AP7, RPL24, RPL26, RPL26L1, RPL27,
RPL28, RPL29, RPL3, RPL30, RPL31, RPL32, RPL32P3, RPL34, RPL35, RPL35A, RPL36AL, RPL37, RPL38, RPL4, RPL41, RPL7, RPL7A, RPL7L1, RPL8, RPLP0, RPLP1, RPLP2, RPN1, RPN2, RPP14,
RPP25, RPP25L, RPP30, RPP38, RPP38-DT, RPP40, RPPH1, RPRD1A, RPRD1B, RPRD2, RPS11, RPS12, RPS13, RPS14, RPS15, RPS16, RPS19, RPS19BP1, RPS2, RPS20, RPS21, RPS24, RPS25, RPS26, RPS27,
RPS27A, RPS27L, RPS28, RPS3, RPS3A, RPS4Y1, RPS5, RPS6KA1, RPS6KA2, RPS6KA5, RPS6KB1, RPS6KB2, RPS6KC1, RPS7, RPS8, RPS9, RPSA, RPSAP52, RPUSD1, RPUSD2, RPUSD4, RRAD, RRAGA, RRAGB, RRAGC,
RRAGD, RRAS, RRM1, RRM2, RRM2B, RRN3, RRN3P3, RRP1, RRP12, RRP15, RRP1B, RRP36, RRP8, RRP9, RRS1, RSAD1, RSBN1, RSBN1L, RSF1, RSL1D1, RSL24D1, RSPH1, RSPH3, RSPH4A, RSPH6A,
RSPH9, RSPO2, RSPRY1, RSRC1, RSRC2, RSRP1, RSU1, RTCA, RTEL1, RTEL1-TNFRSF6B, RTF1, RTF2, RTKN, RTKN2, RTL8B, RTL8C, RTN1, RTN2, RTN3, RTN4, RTN4IP1, RTN4RL2, RTTN, RUFY1, RUFY2,
RUNDC1, RUNDC3A, RUNDC3B, RUNX1T1, RUSC1, RUSC1-AS1, RUSC2, RUSF1, RUVBL1, RUVBL2, RWDD1, RWDD2A, RWDD4, RXFP3, RXRA, RXYLT1, RYK, RYR1, RYR2, S100A11, S100A13, S100PBP, S1PR1, S1PR3, SAAL1,
SACK1D, SACK1E, SACK1H, SACM1L, SAE1, SAFB, SAFB2, SALL1, SALL2, SALL4, SAMD10, SAMD15, SAMD4A, SAMD4B, SAMHD1, SAMM50, SAMTOR, SANBR, SAP130, SAP18, SAP30, SAP30BP, SAP30L, SAR1B, SARAF,
SARM1, SARS1, SART1, SART3, SASH1, SASS6, SAT2, SAV1, SAXO2, SAXO4, SAXO6, SBDS, SBDSP1, SBF2, SBK1, SBNO2, SC5D, SCAF1, SCAF11, SCAF4, SCAMP1, SCAMP2, SCAMP3, SCAMP4, SCAMP5,
SCAND1, SCAND2P, SCAND3, SCAP, SCARB1, SCARB2, SCARNA13, SCARNA16, SCARNA17, SCARNA2, SCD, SCFD1, SCFD2, SCG3, SCGN, SCHIP1, SCLT1, SCLY, SCMH1, SCN3B, SCN4B, SCN9A, SCNM1, SCNN1A, SCNN1G,
SCO1, SCO2, SCRIB, SCRN1, SCRN2, SCRN3, SCRT1, SCRT2, SCUBE3, SCYL1, SCYL2, SCYL3, SDAD1, SDC1, SDCBP, SDCCAG8, SDE2, SDF2, SDF2L1, SDF4, SDHAF1, SDHAF2, SDHAF3, SDHB, SDHD,
SDR39U1, SEC11A, SEC11C, SEC14L1, SEC14L5, SEC16A, SEC22A, SEC22B, SEC22C, SEC23A, SEC23B, SEC23IP, SEC24A, SEC24B, SEC24B-AS1, SEC24C, SEC24D, SEC31A, SEC61A1, SEC61B, SEC62, SEC63, SECISBP2, SECISBP2L, SEH1L,
SEL1L, SELENOF, SELENOH, SELENOI, SELENOK, SELENOO, SELENOS, SELENOT, SELENOV, SEM1, SEMA3A, SEMA3F, SEMA4A, SEMA4C, SEMA5B, SEMA6A, SEMA6C, SEMA6D, SEMA7A, SENP1, SENP2, SENP3, SENP3-EIF4A1, SENP5, SENP6,
SENP7, SEPHS1, SEPSECS, SEPTIN10, SEPTIN11, SEPTIN2, SEPTIN6, SEPTIN7, SERBP1, SERF2, SERF2-C15ORF63, SERGEF, SERINC1, SERINC3, SERINC4, SERINC5, SERP1, SERP2, SERPINB1, SERPINB6, SERPINB9, SERPINE2, SERPING1, SERPINH1, SERPINI1,
SERTAD2, SERTAD3, SESN1, SESN2, SESN3, SESTD1, SET, SETD1A, SETD1B, SETD2, SETD3, SETD4, SETD5, SETD6, SETD7, SETDB1, SETDB2, SETMAR, SETX, SEZ6, SEZ6L, SEZ6L2, SF1, SF3A1, SF3A2,
SF3A3, SF3B1, SF3B2, SF3B3, SF3B4, SF3B5, SF3B6, SFI1, SFMBT1, SFMBT2, SFPQ, SFR1, SFRP1, SFRP2, SFSWAP, SFT2D2, SFXN2, SFXN3, SFXN5, SGCZ, SGIP1, SGMS1, SGO1, SGO2, SGPL1,
SGPP1, SGSH, SGSM2, SGSM3, SGTA, SGTB, SH2B1, SH2B3, SH2D3A, SH2D5, SH3BGR, SH3BGRL3, SH3BP5L, SH3GL1, SH3GLB1, SH3PXD2A, SH3PXD2B, SH3RF1, SHANK1, SHANK3, SHARPIN, SHBG, SHC1, SHC2, SHCBP1,
SHD, SHF, SHFL, SHISA3, SHISA5, SHISA9, SHKBP1, SHLD2, SHMT2, SHOC2, SHPK, SHPRH, SHQ1, SIAH1, SIAH2, SIDT2, SIGIRR, SIK2, SIK3, SIKE1, SIN3A, SINHCAF, SIPA1, SIPA1L3, SIRAL1,
SIRAL2, SIRPA, SIRT1, SIRT2, SIRT3, SIRT4, SIRT6, SIRT7, SIVA1, SIX2, SIX4, SIX5, SIX6, SKA2, SKA3, SKAP2, SKIC3, SKIC8, SKOR1, SKP1, SKP2, SLAIN1, SLAIN2, SLBP, SLC10A7,
SLC12A2, SLC12A4, SLC12A6, SLC12A7, SLC12A9, SLC15A4, SLC16A1, SLC16A10, SLC16A13, SLC16A6, SLC17A5, SLC17A6, SLC17A7, SLC17A9, SLC18A2, SLC18B1, SLC19A2, SLC1A3, SLC1A5, SLC20A1, SLC22A15, SLC22A17, SLC22A23, SLC25A1, SLC25A11

Gene set: SIN3A_H1-hESC_hg19_1
